anterograde axonal protein transport
Sus scrofa, Gene Ontology annotations

The directed movement of proteins along microtubules from the cell body toward the cell periphery in nerve cell axons.

Identifier: GO:0099641
Parent terms: is a anterograde axonal transport; is a axo-dendritic protein transport; is a protein localization to presynapse
Child terms with annotated genes: anterograde axonal transport of neurotransmitter receptor complex (1)
Aspect: biological process
Evidence codes: IEA electronic annotation; ISS sequence or structural similarity

Genes annotated directly (3):
- DLG2 (discs large MAGUK scaffold protein 2): involved in, IEA
- HSPB1 (heat shock protein family B (small) member 1): involved in, IEA; ISS
- MAP1A (microtubule associated protein 1A): involved in, IEA

Further genes annotated to more specific terms (1):
NETO1
